microRNA set: TSPAN19
Species: Homo sapiens
Database: miEAA, miRTarBase mature

microRNAs (1):
hsa-miR-1-3p
